microRNA: hsa-miR-371a-3p
Species: Homo sapiens
Database: DIANA-TarBase v9

Targets supported by Microarrays (1):
- MGMT (O-6-methylguanine-DNA methyltransferase)
